Organism: Homo sapiens
Source: miEAA, miRPathDB GO Cellular component mature

microRNAs (3):
hsa-miR-221-3p, hsa-miR-7-1-3p, hsa-miR-7-2-3p

microRNA set: extrinsic component of postsynaptic specialization membrane
